cellular response to mineralocorticoid stimulus
Mus musculus, Gene Ontology annotations

Any process that results in a change in state or activity of a cell (in terms of movement, secretion, enzyme production, gene expression, etc.) as a result of a mineralocorticoid stimulus. Mineralocorticoids are hormonal C21 corticosteroids synthesized from cholesterol and characterized by their similarity to aldosterone. Mineralocorticoids act primarily on water and electrolyte balance.

Identifier: GO:0071389
Parent terms: is a response to mineralocorticoid; is a cellular response to corticosteroid stimulus
Child terms with annotated genes: cellular response to corticosterone stimulus (2); cellular response to aldosterone (6)
Aspect: biological process
Evidence codes: IEA electronic annotation; ISO sequence orthology; ISS sequence or structural similarity

Genes annotated directly (2):
- Gper1 (G protein-coupled estrogen receptor 1): involved in, ISS; ISO
- Edn1 (endothelin 1): involved in, IEA

Further genes annotated to more specific terms (8):
- Scnn1a (sodium channel, nonvoltage-gated 1 alpha)
- Hcn2 (hyperpolarization-activated, cyclic nucleotide-gated K+ 2)
- Scnn1g (sodium channel, nonvoltage-gated 1 gamma)
- Npas4 (neuronal PAS domain protein 4)
- Nr3c2 (nuclear receptor subfamily 3, group C, member 2)
- Scnn1b (sodium channel, nonvoltage-gated 1 beta)
- Sgk1 (serum/glucocorticoid regulated kinase 1)
- Foxo3 (forkhead box O3)
